# cellular response to vascular endothelial growth factor stimulus

Organism: Homo sapiens
Source: Gene Ontology annotations
Aspect: biological process
Evidence codes: IBA biological aspect of ancestor; IDA direct assay; IEA electronic annotation; IEP expression pattern; IGI genetic interaction; IMP mutant phenotype; ISS sequence or structural similarity

Any process that results in a change in state or activity of a cell (in terms of movement, secretion, enzyme production, gene expression, etc.) as a result of a vascular endothelial growth factor stimulus.

Genes annotated directly (32):
- ANXA1 (annexin A1): involved in, IDA (occurs in endothelial cell of umbilical vein) PMID:22773844
- DAB2IP (DAB2 interacting protein): involved in, IDA PMID:19033661; ISS; IEA
- DLL4 (delta like canonical Notch ligand 4): involved in, IMP PMID:20616313
- EGR3 (early growth response 3): involved in, IMP (occurs in endothelial cell of umbilical vein) PMID:18059339
- ERN1 (endoplasmic reticulum to nucleus signaling 1): involved in, IDA PMID:23529610
- FLT1 (fms related receptor tyrosine kinase 1): involved in, IDA PMID:8605350
- FLT4 (fms related receptor tyrosine kinase 4): involved in, IMP PMID:19779139; IDA PMID:9435229
- GAB1 (GRB2 associated binding protein 1): involved in, IEA
- GAS1 (growth arrest specific 1): involved in, IEP PMID:15070677
- HSPB1 (heat shock protein family B (small) member 1): involved in, IMP (occurs in endothelial cell of umbilical vein) PMID:18440775
- ITGB1BP1 (integrin subunit beta 1 binding protein 1): involved in, IDA PMID:20616313
- KDR (kinase insert domain receptor): involved in, IDA PMID:10102632; IDA PMID:11387210; IDA PMID:19033661; IDA (occurs in vein endothelial cell) PMID:21885851; 1 more
- MAP2K3 (mitogen-activated protein kinase kinase 3): involved in, IMP (occurs in endothelial cell of umbilical vein) PMID:22696064
- MAPK14 (mitogen-activated protein kinase 14): involved in, IMP (occurs in endothelial cell of umbilical vein; has input VEGFA) PMID:18440775
- MAPKAPK2 (MAPK activated protein kinase 2): involved in, IMP (occurs in endothelial cell of umbilical vein) PMID:18440775; IBA
- MIR196A1 (microRNA 196a-1): involved in, IDA (occurs in endothelial cell of umbilical vein) PMID:22773844
- MIR20A (microRNA 20a): involved in, IDA (occurs in endothelial cell of umbilical vein) PMID:22696064
- MIR23A (microRNA 23a): involved in, IGI with RNAcentral:URS0000183BED_9606 (occurs in endothelial cell of umbilical vein) PMID:21536891
- MIR27A (microRNA 27a): involved in, IGI with RNAcentral:URS000059311D_9606 (occurs in endothelial cell of umbilical vein) PMID:21536891
- MIR27B (microRNA 27b): involved in, IGI with RNAcentral:URS00003B95DA_9606 (occurs in endothelial cell of umbilical vein) PMID:21536891; IDA PMID:22184411
- MT1G (metallothionein 1G): involved in, IEP PMID:15735762
- NOTCH1 (notch receptor 1): involved in, IDA PMID:20616313
- NR4A1 (nuclear receptor subfamily 4 group A member 1): involved in, IMP (occurs in endothelial cell of umbilical vein) PMID:18059339
- NRP1 (neuropilin 1): involved in, IEA; ISS PMID:24401374
- PRKD1 (protein kinase D1): involved in, IMP (occurs in endothelial cell of umbilical vein) PMID:18059339; IMP PMID:18332134; IMP (occurs in endothelial cell of umbilical vein) PMID:18440775; IGI with PRKD2 (occurs in endothelial cell of umbilical vein) PMID:20497126; 1 more
- PRKD2 (protein kinase D2): involved in, IMP (occurs in endothelial cell of umbilical vein) PMID:18059339; IMP (occurs in endothelial cell of umbilical vein) PMID:18440775; IGI with PRKD1 (occurs in endothelial cell of umbilical vein) PMID:20497126; IEA
- RAMP2 (receptor activity modifying protein 2): involved in, ISS
- SEMA6A (semaphorin 6A): involved in, IDA (occurs in endothelial cell of umbilical vein) PMID:21536891
- SPHK1 (sphingosine kinase 1): involved in, IDA PMID:25417698; IEA
- SPRY2 (sprouty RTK signaling antagonist 2): involved in, IDA (occurs in endothelial cell of umbilical vein) PMID:21536891
- VEGFA (vascular endothelial growth factor A): involved in, IDA (occurs in endothelial cell of umbilical vein) PMID:18440775; IDA (occurs in endothelial cell of umbilical vein) PMID:20497126; IEA
- XBP1 (X-box binding protein 1): involved in, IDA PMID:23529610

Complexes and other annotated entities (2):
- microRNA mir-223: involved in, IDA PMID:24044949
- hsa-miR-23b-3p: involved in, IGI with RNAcentral:URS00005540D2_9606 (occurs in endothelial cell of umbilical vein) PMID:21536891

Further genes annotated to more specific terms (16):
- FBXW7-AS1 (FBXW7 antisense RNA 1)
- FLT3 (fms related receptor tyrosine kinase 3)
- FOXC1 (forkhead box C1)
- MIR26A1 (microRNA 26a-1)
- MYO1C (myosin IC)
- NRP2 (neuropilin 2)
- NUS1 (NUS1 dehydrodolichyl diphosphate synthase subunit)
- PDGFRA (platelet derived growth factor receptor alpha)
- PDGFRB (platelet derived growth factor receptor beta)
- PGF (placental growth factor)
- PIK3CA (phosphatidylinositol-4,5-bisphosphate 3-kinase catalytic subunit alpha)
- PIK3CD (phosphatidylinositol-4,5-bisphosphate 3-kinase catalytic subunit delta)
- RELA (RELA proto-oncogene, NF-kB subunit)
- VEGFB (vascular endothelial growth factor B)
- VEGFC (vascular endothelial growth factor C)
- VEGFD (vascular endothelial growth factor D)

Identifier: GO:0035924
Synonyms: cellular response to vascular endothelial growth factor; cellular response to VEGF
Parent terms: is a cellular response to growth factor stimulus
Child terms with annotated genes: vascular endothelial growth factor signaling pathway (22)
